Organism: Homo sapiens
Source: Rat Genome Database disease ontology annotations
Evidence codes: IAGP association of genotype and phenotype

Genes annotated directly (1):
- PLVAP (plasmalemma vesicle associated protein): IAGP from ClinVar; IAGP from OMIM; IAGP from ClinVar PMID:18842627; 3 more

Disease: DIARRHEA 10, PROTEIN-LOSING ENTEROPATHY TYPE
A disease characterized by intractable secretory diarrhea and massive protein loss due to leaky fenestrated capillaries. Features include early-onset anasarca, severe hypoalbuminemia, hypogammaglobulinemia, and hypertriglyceridemia, as well as electrolyte abnormalities.
Identifier: DOID:9008956
Synonyms: DIAR10; diarrhea-10; PLVAP-RELATED CONDITION
Parent terms: is a diarrhea
